HCC1428
Homo sapiens, Enrichr library DepMap CRISPR GeneDependency CellLines 2023

Set type: genes whose CRISPR knockout reduces the fitness of a cancer cell line
Resource: https://depmap.org/

Genes (413):
AARS2, ACACA, ACSL3, ADNP, ADSS2, AGAP2, AHCYL1, AKIRIN1, AMY2A, ANAPC13, ANKRD11, ANKRD65, AP1B1, ARHGAP11A, ARHGEF5, ARID1A, ARID2, ARPC2, ASCC3, ASPM, ATIC, ATP1B3, ATP5ME, ATP5MG, ATP5PF,
ATXN10, ATXN7L3, BAP1, BCL6, BECN1, BET1, BRAP, BRAT1, BRCA2, BRD7, BRIP1, BRMS1, BRPF1, BTAF1, C18ORF21, C19orf25, C1D, C1QBP, C9orf78, CABIN1, CAD, CASZ1, CCDC12, CCDC137, CCDC51,
CCNL2, CEP85, CHKA, CIMIP2A, CIRSR, CLPX, CNIH4, CNN2, CNOT7, CNOT9, COA5, COASY, COG4, COIL, COX5B, COX6B1, COXFA4, CPAMD8, CPOX, CRAMP1, CREBBP, CS, CTAGE9, CTRB2, CUL4B,
CWC25, CXXC1, CYC1, DAZAP1, DCAF4, DHX30, DLD, DLG5, DLST, DNAJB6, DPY30, DUXA, DYDC1, E2F1, ECSIT, EED, EHMT2, EIF3L, ELAVL1, ELOF1, EMC1, EMC4, ENDOG, ENO1, EP300,
ERAL1, ESR1, FAF2, FAM229A, FAM50A, FASN, FASTKD5, FBLIM1, FDFT1, FDX1, FEM1B, FOXA1, FPGS, GART, GATA3, GATAD2A, GCSH, GJA3, GLRX5, GMNN, GZMH, H2AC25, H2AC8, H3-3B, HAO2,
HAP1, HAPLN2, HAPSTR1, HBS1L, HDAC1, HJV, HNRNPA1, HSF1, IBA57, ICE2, ID2, IDH3A, IHO1, INHBE, INTS10, INTS13, INTS14, INTS15, IREB2, ISCA1, ISYNA1, ITGAV, ITGB5, JMJD6, KCTD10,
KCTD2, KDM5C, KEAP1, KIFBP, KLF16, KMT2D, KRABD5, KRT31, KRTAP5-3, KRTAP9-6, LAMTOR4, LARP4B, LDB1, LEMD2, LGALS9, LIAS, LIN54, LMO4, LMX1B, LRRC37A3, LSM12, MACROH2A2, MAEA, MAF1, MAP1LC3B,
MAPK6, MARCHF5, MBD3, MBD6, MBTD1, MBTPS2, MED10, MED15, MED16, MED19, MED24, MED25, MEN1, METTL17, MICOS10, MIMS1, MLX, MRPL24, MRPL28, MRPL3, MRPL40, MRPL54, MRPL58, MRPS17, MRPS18B,
MRPS18C, MRPS2, MRPS25, MRPS26, MRPS27, MRPS31, MRPS6, MRPS7, MTHFD1, MTRF1L, MYG1, NAA30, NAA35, NABP2, NAF1, NAMPT, NASP, NCOA5, NCOA6, NDUFA1, NDUFA10, NDUFA13, NDUFA2, NDUFA6, NDUFA8,
NDUFAF4, NDUFB4, NDUFB6, NDUFB8, NDUFS1, NDUFS2, NDUFV2, NF2, NFKBIA, NIPBL, NKAPD1, NOA1, NPB, NSMCE1, NSRP1, NUP35, NUP58, ODF1, OR10A4, OR4C46, OR4D9, OR4K1, OR6C6, OTUD5, OVGP1,
PAGR1, PALB2, PAXIP1, PC, PCNX3, PDCD6, PDCD6IP, PDCL3, PDK2, PEX1, PEX5, PEX6, PFAS, PHF8, PIAS1, PIK3R4, PLAC9, PNISR, POGZ, POLR2M, POLR3D, POM121, PPCS, PPP6C, PRCC,
PRORP, PRRC2A, PSMG1, PTBP1, PTDSS1, PTP4A2, PTTG1, PYGM, PYURF, QRICH1, RAB10, RAB7A, RANBP1, RARA, RARS2, RASL12, RBM12, RBM15, RBM27, RBM5, RELA, RHBDF1, RING1, RNF168, RNF40,
RPP25L, RRAGA, RRAGC, RRP36, RSPH9, RTN4IP1, SCYL1, SDHAF2, SDHB, SETDB1, SIVA1, SLC25A10, SLC25A28, SLC2A1, SLC30A9, SLC3A2, SLC4A7, SLIRP, SMARCA4, SMARCD1, SMCHD1, SNRNP48, SNRPN, SPAG5, SPATA31A7,
SPDEF, SPNS1, SRRM2, SSBP3, SSX5, STAG2, STIP1, STK40, STRIP1, SUCLA2, SUPT20H, SUZ12, TADA1, TADA2A, TADA2B, TADA3, TAF11, TAF13, TAF5L, TAF6L, TBC1D10C, TCERG1, TEAD3, TECR, TEFM,
TENT4B, TEPSIN, TFAP2C, THRAP3, TIMM8A, TIPARP, TLE3, TMEM41B, TMSB10, TMX2, TOR1AIP2, TOX4, TRAPPC2L, TRMT10C, TRMT6, TRPS1, TSC22D2, TSEN34, TTYH2, TUBB4B, TUFM, UBA5, UBE2H, UBE2S, UBE2V1,
UBE2Z, UBE4B, UBR5, UFC1, UFL1, UFM1, UNC50, UQCC3, UQCR10, UQCRB, UQCRQ, USE1, VPS36, VPS52, WAC, WAPL, WDR26, WDR45B, WDR73, WWTR1, YAP1, YME1L1, ZBTB2, ZC3H13, ZC3H3,
ZCCHC7, ZFP69, ZFPM1, ZFX, ZGPAT, ZMYND8, ZNF217, ZNF658, ZNF687, ZNF730, ZNF91, ZRANB2, ZZZ3
